# SKN

Organism: Homo sapiens
Source: Harmonizome dataset Sanger Dependency Map Cancer Cell Line Proteomics
Set type: cell line
Association: gene-cell line associations by differential expression of genes across cell lines
Measurement: protein expression by mass spectrometry

cell line derived from Other Sarcomas Tumour (Cell Model Passports, SIDM00377)

Higher abundance (97):
ACTN1, AP1G1, ARFGAP1, ATAD3B, ATP2A3, BAZ2A, BCR, CAND2, CENPM, CFAP20, CHMP1A, COL6A1, COL6A2, COL6A3, COMMD4, CXADR, DDX51, DIP2B, DYNC1H1, DYNC2H1, EHD2, ELL, ELMOD2, ERVK-5, FABP3,
FAS, FERMT2, FN1, GOLGA7, HBS1L, HEATR3, HIPK2, ILK, ITIH3, KIDINS220, KIF20A, KIF23, LIMS1, LINC00919, LONP2, MAP2K4, MCTS1, MEN1, MON2, MRPL3, MTF2, MUC20, MVD, NCBP1, NDUFV3,
NEMF, NRP1, NXN, OTULIN, PARVA, PEX1, POLR3A, PPP1R21, PREPL, PRKAA1, PRNP, PRRC2B, PSMG4, PYGB, QSER1, RAB39A, RBPMS, RNGTT, RPL30, RPS15A, RPS16, RRAGC, RRBP1, SEC23A, SEC24D,
SELENBP1, SFI1, SGPP1, SNX30, TAF9B, TAPBPL, TMED9, TMEM230, TMEM259, TPD52L2, TRAPPC4, TRIOBP, TRIP11, TRMT1L, TSLIG3A, TTI1, USP10, VCPIP1, XPNPEP3, YRDC, YTHDC1, ZW10

Lower abundance (98):
- EZR (ezrin)
- GGA1 (golgi associated, gamma adaptin ear containing, ARF binding protein 1)
- UTP6 (UTP6 small subunit processome component)
- CROCC (ciliary rootlet coiled-coil, rootletin)
- GHRH (growth hormone releasing hormone)
- MRPS21 (mitochondrial ribosomal protein S21)
- NOP53 (NOP53 ribosome biogenesis factor)
- ARFGEF2 (ARF guanine nucleotide exchange factor 2)
- ZCCHC8 (zinc finger CCHC-type containing 8)
- RBM17 (RNA binding motif protein 17)
- JUND (JunD proto-oncogene, AP-1 transcription factor subunit)
- SPAG7 (sperm associated antigen 7)
- GOLIM4 (golgi integral membrane protein 4)
- MIR3910-2 (microRNA 3910-2)
- SLAIN1 (SLAIN family member 1)
- APBB1IP (amyloid beta precursor protein binding family B member 1 interacting protein)
- APOC3 (apolipoprotein C3)
- C12orf43 (chromosome 12 open reading frame 43)
- DOCK7 (dedicator of cytokinesis 7)
- GNG10 (G protein subunit gamma 10)
- PPAN (peter pan homolog)
- LBR (lamin B receptor)
- PPIF (peptidylprolyl isomerase F)
- PRP4K (pre-mRNA processing factor kinase PRP4K)
- MAOA (monoamine oxidase A)
- ATG5 (autophagy related 5)
- COL3A1 (collagen type III alpha 1 chain)
- SENP3 (SUMO specific peptidase 3)
- RARS2 (arginyl-tRNA synthetase 2, mitochondrial)
- PLS1 (plastin 1)
- ZC3H11A (zinc finger CCCH-type containing 11A)
- CBR4 (carbonyl reductase 4)
- PHC3 (polyhomeotic homolog 3)
- ZC3H13 (zinc finger CCCH-type containing 13)
- RANBP9 (RAN binding protein 9)
- HS1BP3 (HCLS1 binding protein 3)
- MEAF6 (MYST/Esa1 associated factor 6)
- NRM (nurim)
- NUP153 (nucleoporin 153)
- EMC9 (ER membrane protein complex subunit 9)
- SUMO1 (small ubiquitin like modifier 1)
- KAT8 (lysine acetyltransferase 8)
- OXNAD1 (oxidoreductase NAD binding domain containing 1)
- TBC1D4 (TBC1 domain family member 4)
- PPP1R11 (protein phosphatase 1 regulatory inhibitor subunit 11)
- SET (SET nuclear proto-oncogene)
- MAN1A2 (mannosidase alpha class 1A member 2)
- MGST1 (microsomal glutathione S-transferase 1)
- DOCK6 (dedicator of cytokinesis 6)
- RBBP6 (RB binding protein 6, ubiquitin ligase)
- COG2 (component of oligomeric golgi complex 2)
- PRPF39 (pre-mRNA processing factor 39)
- RAI1 (retinoic acid induced 1)
- UCHL1 (ubiquitin C-terminal hydrolase L1)
- MGAT5 (alpha-1,6-mannosylglycoprotein 6-beta-N-acetylglucosaminyltransferase)
- SPI1 (Spi-1 proto-oncogene)
- ARNT (aryl hydrocarbon receptor nuclear translocator)
- ITSN2 (intersectin 2)
- DBR1 (debranching RNA lariats 1)
- ARID2 (AT-rich interaction domain 2)
- ZNF638 (zinc finger protein 638)
- SF3B2 (splicing factor 3b subunit 2)
- ALDH5A1 (aldehyde dehydrogenase 5 family member A1)
- NUP50 (nucleoporin 50)
- MED18 (mediator complex subunit 18)
- SF3B4 (splicing factor 3b subunit 4)
- METTL14 (methyltransferase 14, N6-adenosine-methyltransferase non-catalytic subunit)
- CGNL1 (cingulin like 1)
- OR4A7P (olfactory receptor family 4 subfamily A member 7 pseudogene)
- SRRM1 (serine and arginine repetitive matrix 1)
- GSPT2 (G1 to S phase transition 2)
- ADAR (adenosine deaminase RNA specific)
- RAD51AP1 (RAD51 associated protein 1)
- PDK3 (pyruvate dehydrogenase kinase 3)
- RPRD1A (regulation of nuclear pre-mRNA domain containing 1A)
- PTPRG (protein tyrosine phosphatase receptor type G)
- GLYR1 (glyoxylate reductase 1 homolog)
- LCP1 (lymphocyte cytosolic protein 1)
- SPOUT1 (SPOUT domain containing methyltransferase 1)
- CHTOP (chromatin target of PRMT1)
- USP36 (ubiquitin specific peptidase 36)
- SV2A (synaptic vesicle glycoprotein 2A)
- SPEN (spen family transcriptional repressor)
- NR2C2 (nuclear receptor subfamily 2 group C member 2)
- RNF31 (ring finger protein 31)
- SF3A1 (splicing factor 3a subunit 1)
- VPS72 (vacuolar protein sorting 72 homolog)
- SLMAP (sarcolemma associated protein)
- REXO4 (RNA exonuclease 4)
- ALDH2 (aldehyde dehydrogenase 2 family member)
- NELFE (negative elongation factor complex member E)
- UNG (uracil DNA glycosylase)
- TPR (translocated promoter region, nuclear basket protein)
- CAPNS2 (calpain small subunit 2)
- PBDC1 (polysaccharide biosynthesis domain containing 1)
- HOXD3 (homeobox D3)
- CRLF3 (cytokine receptor like factor 3)
- DNAJC19 (DnaJ heat shock protein family (Hsp40) member C19)

Link: https://cellmodelpassports.sanger.ac.uk/passports/SIDM00377
